Organism: Homo sapiens
Source: Enrichr library PFOCR Pathways 2023
Set type: genes read from a pathway figure of a published paper
Resource: https://pfocr.wikipathways.org/

Genes (14):
- C3 (complement C3)
- C4A (complement C4A (Chido/Rodgers blood group))
- C4B (complement C4B (Chido/Rodgers blood group))
- C5 (complement C5)
- C6 (complement C6)
- C9 (complement C9)
- IRF9 (interferon regulatory factor 9)
- JAK1 (Janus kinase 1)
- MASP2 (MBL associated serine protease 2)
- STAT1 (signal transducer and activator of transcription 1)
- STAT2 (signal transducer and activator of transcription 2)
- TCN1 (transcobalamin 1)
- TLR4 (toll like receptor 4)
- TYK2 (tyrosine kinase 2)

Gene list: PMC6177401 F3
Study: PMC6177401
